LHX8 (LIM homeobox 8)
Homo sapiens, ChEA3 tissue library, retina

Content: genes co-expressed with the factor in samples of this tissue

Co-expressed genes (300):
OR6M3P, OR10G9, TMEM225, TPH1, AP1B1P2, RP11-438F14.10, TFF1, ASS1P6, SPRR2F, ATP5F1BP1, RP11-304C16.2, C2orf69P1, SPATA31E1, OR4D5, RAC1P9, ATP5PBP7, RP11-304C16.3, RP11-451J24.1, RP11-315O8.1, TPRX1, AC079305.5, RP6-29D12.3, RPS15AP25, RP11-249C24.12, RPS15AP9,
VDAC1P10, RP11-543E8.2, PGAM1P2, MTND4LP21, AC004920.2, RP11-759L5.2, RPS23P7, VN1R76P, ZNF723, RP11-1180F24.3, RPL7P5, AC099535.4, RP11-329A14.2, ZNF729, POTEJ, ZNF676, RP3-406A7.1, BRWD1P1, RPSAP28, AC108039.1, AC011155.1, RPL34P33, CYCSP48, RP11-672L10.5, RP11-524L6.2,
RP11-352B15.5, AC068137.13, BIRC8, ZNF680P1, RP11-392C20.1, AC092170.1, AC006445.6, CCNQP2, RAD23BP2, RP11-28P17.3, FRG1, SLC25A5P8, OR13H1, ARL2BPP2, C1DP2, COX5BP1, SNRPGP8, TNPO1P2, RP11-347C18.1, RP11-538P18.1, RP11-301G21.1, RP4-580O19.2, RP11-571E6.1, CTD-3093M3.1, AC114755.4,
RPS8P3, TRIM34, AC010492.2, ARL6IP1P1, RP11-147K6.2, RPS4XP17, TOMM20P2, BNIP3P36, RPS17P11, RPL19P14, XTBD1P1, RP3-352A20.1, ATP5MC2P1, MTCL1P1, RP4-803A2.1, ATP6V1E1P1, SDC4P, IGLVI-20, PPEF1, IMPDH1P11, RARRES2P10, RP11-299H22.4, TUBB4BP5, VN1R69P, TRPC5OS,
GS1-466O4.5, RARRES2P7, AC087651.1, AGGF1P7, OR10G8, AC002523.1, CTC-661I16.2, RP6-218J18.2, MTRNR2L13, RPS4XP21, RP11-408E1.1, GAPDHP51, CCNQP3, MT1P3, ST6GALNAC5, ZNF98, KRT89P, RP5-1050K3.3, RPL21P6, AC079112.1, KB-1205A7.1, RP11-983C2.1, RP1-146I3.1, ZFYVE9P1, OR10G4,
TUBB4BP7, GPLD1, OR10S1, RP11-1217F2.1, RP11-967K21.2, RP11-101B14.1, PPP6R2P1, TBCAP1, RPL36AP6, RP11-129H15.4, WDFY2, RP11-59O2.1, RP11-107C16.2, C2orf69P2, RP13-75G22.1, OR2G6, RP1-50A13.1, AC092573.2, RPL36AP35, OR2T10, LHX5, RPSAP31, AC104389.31, AMY1A, MNX1,
KCNT2, RP11-716A19.3, RP11-963H1.1, RP11-26F2.2, PTMAP8, RPS7P6, SGCD, BNIP3P30, EIF5P1, CENPF, OR1AA1P, ZNF257, RPL17P51, VDAC1P2, RP11-313E4.1, GAPDHP54, MTRNR2L3, RP13-177J6.3, RP1-154J13.2, GAPDHP63, RP1-136J15.5, AC009502.1, RP11-109P14.8, CTA-714B7.4, RP11-369J21.11,
RP11-92C4.4, CTSL3P, RP1-101G11.2, CHCHD3P1, INSM2, AC000077.2, DUXAP6, MSH6, RP11-204K16.1, ALDH7A1P3, IGDCC3, CTC-308K20.4, ZNF99, ZNF728, RP1-154J13.3, ZPLD1, AKAP13, RP11-3J11.1, AMYP1, HSPA1B, RP11-166J22.1, P2RY10BP, RP4-724P12.1, NPM1P43, ZNF208,
SLC2A2, RP11-275A14.1, RP11-467N20.7, CTB-23I7.2, RPLP1P11, TP53TG3HP, CTB-158E9.2, RP13-347D8.1, CDV3P1, QRFPR, RP11-369G6.2, FANCL, NF1P3, PRPS1P1, UBBP1, MCM3, RP5-837J1.1, RP5-945F2.1, ELOVL2, GAPDHP46, TAF1B, RP11-416L21.2, RP11-472F19.1, RP11-76H14.5, RPSAP23,
NOS1AP, MRM3P2, HLA-DRB8, FTH1P5, SUCLA2P3, OR5AW1P, RP11-183C12.1, RP11-560G2.2, ZNF560, TEX14, CTB-56J15.1, NF1P12, RP11-763B22.7, DEK, HELLS, DHX57, GVINP2, RP11-145O15.2, UBBP4, GJA6P, EEF1A1P27, RP11-305L7.5, TBC1D3F, VTA1P2, EYA2,
RPL17P20, CCNQP1, ZNF679, MYH10, PPIL1P1, LRFN2, RP11-313J2.1, SUMO1P2, SNRPCP8, FAM135B, RPL10L, RP11-299H22.3, AC017079.3, ZNF730, JARID2, PTCH2, KIAA1586, ISL2, MSH2, ACTR3P3, TJP3, HSPA1L, ATG16L2, CTD-2538A21.1, PAICSP2,
KCNS2, PIN4P1, HSPA8P14, KIFC1, SALL1, PRIM2, GPC5, ZNF625, PCDHB5, ATL2, MRPL2P1, RP11-481K9.4, RP11-713H12.2, SNX6P1, RP11-465I4.3, PKLR, GUSBP10, CDC5L, DUXB, PKMP2, ZNF124, AC007064.29, CYCSP42, TTN, RP11-388B24.4
